PFOCR Pathways 2023
Organism: Homo sapiens
Source: Enrichr
Each entry lists genes read from a pathway figure of a published paper.

MAG, EPHA4, RGMA, LINGO1, C3 (PMC3744771 F1)
MDC1, SPO11, TOPBP1, ATM, ATR (PMC3744831 F2)
PTEN, MTOR, EGFR, IGF1R, CCR4 (PMC3983448 F4)
EGF, ECT2, GRB2, EGFR, SOS1 (PMC1369209 F3)
GPX1, GSK3B, HSF1, AKT2, OGT, TNF, TAB1, SOD2 (PMC3745259 F2)
ITGB1, ITGA5, SDC1, TTN, MMP9 (PMC3745370 F8)
VIT, MTRR, MTHFR, MTR, COMT (PMC3745713 F2)
CD86, CD40, CD4, CD83, CD80 (PMC3745819 F1)
RAC1, IGF1, TNF, GC, MTOR, CDC42 (PMC3746082 F4)
SRC, LRP1, AKT1, LRP6, LRP5 (PMC3746560 F7)
SRC, GAB2, GAB1, FRS2, GRB2 (PMC3747497 F1)
LATS2, LATS1, SMO, MST1, HHIP, NF2, TLR4, ARID2 (PMC3747540 F1)
LATS2, LATS1, MOB2, MST1, FAT4, DCHS1 (PMC5857600 F5)
ZAP70, LCK, BRAF, CD69, VAV1, LAT (PMC3749870 F10)
SOCS3, SOCS1, ELF4, BAD, CDC25A, CDC25C (PMC3749885 F2)
RELA, CYLD, IL6, STAT3, XIAP, ERG, VCAM1, ICAM1 (PMC3750319 F5)
PCNA, FANCI, APC, FANCD2, USP1, RAD18 (PMC3750636 F1)
CD4, CXCR4, FAS, BAX, FADD, BID (PMC3751038 F2)
IL1B, IRF1, DUSP1, GC, IL18 (PMC5076847 F12)
DIABLO, XIAP, FAS, HTRA2, BAX, FADD, BID (PMC3753504 F39)
RB1, CCND1, CCNE1, TP53, E2F3, MDM2 (PMC3753703 F3)
JUN, CCND2, CCND1, MYC, BRAF (PMC3753831 F1)
BAD, BCL2, BMF, BRAF, ELK1, FOXO3, MCL1 (PMC3753831 F2)
SMAD2, SMAD4, CDK4, BAX, ATM, BID, MDM2, SKP2 (PMC3754142 F3)
CCR2, CCL12, CSF1, STAT3, PTEN, CTLA4, CCL2, TNF (PMC7497304 F1)
PIGQ, TKTL2, LDHB, LDHA, G6PD, PGAM1, G6PDX, GPI (PMC3754249 F3)
FANCI, SLX4, FAAP20, ID2, REV1, XPC (PMC3755464 F3)
SRC, EGF, GAB1, GRB2, EGFR (PMC3756614 F11)
CASP9, CAD, APAF1, FAS, PARP1, FADD, BID (PMC3757153 F2)
SRC, NCOR1, THRB, THRA, STAT3, ME3, HIF1A, MTOR (PMC6407245 F1)
APC, SMAD4, TP53, BRAF, KRAS (PMC3757382 F1)
APOO, ABCB4, LPL, APOA1, APOE, LCAT, ACAT3, ACAT2 (PMC6981772 F2)
SRC, PPARA, ERBB4, ERBB2, ERBB3, EGFR, IGF1R (PMC3757426 F1)
LATS2, LATS1, GSK3B, APC, MST1, IGF1, IGF1R (PMC3757945 F3)
TGFB1, APP, NR1I3, NLGN3, SMAD4, CA1, ADAM10 (PMC7326806 F5)
NRAS, KIT, AKT3, GNAQ, BCL2, PTEN, BRAF, MTOR (PMC3759013 F1)
NRAS, KIT, AKT3, GNAQ, MITF, PTEN, BRAF (PMC3759017 F1)
RB1, CDKN2A, CDK4, MDM4, ATM, MDM2 (PMC3759196 F7)
PARP1, TRAF6, LTB, ATM, TRAF3, POLI, RELB (PMC3759360 F2)
SMAD3, CXCL12, CXCR4, RAC1, CCN2 (PMC5833071 F7)
